DoLA
Danio rerio, ZFIN single-gene phenotypes, by affected structure or process

An interneuron of the spinal cord.  These are ascending and glycinergic.

Identifier: ZFA:0005178
Synonyms: dorsal longitudinal interneuron
Parent terms: is a spinal cord interneuron
Aspect: zebrafish anatomy

Genes whose perturbation gives this phenotype (2):
- psen2 (presenilin 2): (increased amount) WT + MO2-psen2 ZDB-PUB-090706-9; (increased amount) WT + MO2-psen2 ZDB-PUB-071118-32
- psen1 (presenilin 1): (increased amount) WT + MO6-psen1 ZDB-PUB-071118-32; (increased amount) WT + MO5-psen1 ZDB-PUB-071118-32
